Organism: Mus musculus
Source: Mouse Genome Informatics, Mammalian Phenotype annotations of single-gene genotypes

Genes whose perturbation gives this phenotype (5):
- Plcb2 (phospholipase C, beta 2): Plcb2<tm1Dwu>/Plcb2<tm1Dwu> PMID:9223297
- Gucy2c (guanylate cyclase 2c): Gucy2c<tm1Gian>/Gucy2c<tm1Gian> PMID:9344852
- Nrros (negative regulator of reactive oxygen species): Nrros<tm1Lex>/Nrros<tm1Lex> PMID:24739962
- Thop1 (thimet oligopeptidase 1): Thop1<Gt(CSG163)Byg>/Thop1<Gt(CSG163)Byg> PMID:31431000
- Kif1c (kinesin family member 1C): Kif1c<Ltxs1-DBA/2NCr>/Kif1c<Ltxs1-DBA/2NCr> PMID:14578173

Further genes annotated to more specific terms (225):
Gm36723, Entpd7, Timp1, Otud7b, Zdhhc11, Rnaseh2a, Casp12, Ptpn13, Cd47, Sh2d1a, Il34, Cd200r1, Atp7a, Dmd, Tlr5, Mst1r, Tmem41b, Ccr6, Dgkz, Dcn, Dhx58, Mmp7, Icam1, Cxcl5, Uggt1,
Rel, Sros1, Plekha7, Lgals8, Rnf115, Fgl2, Otud6a, Rnf122, Tlr3, B2m, Klrk1, Kat14, Padi4, Fv4, Mmp9, Apcs, Tnfsf10, Xcr1, Pla2g7, Stat6, Otud1, Il1rn, H2-Ob, Ccr7, Havcr2,
Il4, Il15, Slc38a8, Siglec1, Cd14, Rmcf, Clec4g, Ifnar1, Oasl1, Ifng, Lyst, Tnfrsf1a, Ifngr1, Ccl3, Ddit3, Olah, Itgb2, Terf2ip, Usp15, Nfkb1, Bpgm, Lancl2, Elane, C3, C4b,
H2, Antxr2, Pilrb1, Trim55, Nfkbib, Il1b, Hectd3, Kctd9, Tlr2, Spp1, Foxn1, Vtcn1, Cxcl16, Peli3, Usp21, Slamf6, S100a9, Prf1, Cd1, Bahd1, Slc11a1, Ythdf3, Cd274, Tap1, Il13,
Ctsg, Arhgap15, Marchf2, Zfyve1, Ddx46, Rtp4, Il27ra, Chit1, Tlr9, Fcmr, Pklr, Mycl, Jchain, Mrc1, Cxcr4, Rnf144b, Ank1, Il6ra, Tcra-J, Ptpn6, Usp18, Mmp28, 1700016L21Rik, H2-Ab1, Mxra8,
Rnf123, Il25, Igdcc4, Prnp, Ciita, Trim25, Khsrp, Ifnb1, Snca, Tmprss2, Aire, Fcgr2b, Siglece, Ccr4, Gab2, Trim40, Itgad, Siglech, Mbp, Rhbdf2, Ifi35, Dpp4, Trafd1, Akip1, Tnfrsf10b,
carmelo, Aqp9, Trim7, Cfb, Ace2, Bcl2a1a, Adgre5, Gpr108, Tlr4, Tnfrsf1b, Cpsf6, Klra8, Ccr5, Retnlb, AU040320, Fibcd1, Ncf1, Il13ra1, Ucp2, Ticam1, Dicer1, Cyld, Ube2s, Usp49, Trim13,
Tnfrsf14, Tnf, Ccdc50, Myd88, Plp1, Mbtps1, Marchf5, Cd81, Ccr1, Coro1a, Ldlrad3, Lta, Cd59a, Mif, Lyset, Sdc1, Zfp639, Clec4e, Ceacam1, Ptprz1, Jak3, Trim29, Apobec3, Vdr, Cxcr2,
Inpp1, Otud3, Pla2g2d, Ccdc88b, Socs1, Pglyrp2, Plekhm2, Grb2, Cxcr3, Nmi, Rag2, Fut2b, Irf5, N4bp1, Ptafr, Nkg7, Wfdc1, Il18, Spta1, Ebag9, Ncr1, Setd3, Lsm3, Pias1, Sulf1

Phenotype: decreased susceptibility to infection
reduced likelihood that an organism will develop ill effects from a pathogenic invasion or from components of or toxins produced by pathogens
Identifier: MP:0002409
Synonyms: increased resistance to infection; reduced susceptibility to infection; resistance to infection
Parent terms: is a abnormal susceptibility to infection
Child terms with annotated genes: decreased susceptibility to viral infection (99); decreased susceptibility to bacterial infection (97); decreased susceptibility to parasitic infection (43); decreased susceptibility to prion infection (2); decreased susceptibility to fungal infection (8); decreased susceptibility to infection induced morbidity/mortality (104)
